abnormal shape of the occiput
Homo sapiens, Harmonizome dataset HPO Gene-Disease Associations

An abnormal shape of occiput. (Human Phenotype Ontology, HP_0011217)

Link: http://compbio.charite.de/hpoweb/showterm?id=HP:0011217
Set type: phenotype
Association: gene-phenotype associations by mapping disease genes to disease phenotypes
Measurement: association by data aggregation

Genes (57):
ALX4 ATP6V0A2 ATP7A CCDC22 CDKL5 CDKN1C CTSK CYP27B1 CYP2R1 DLL3 DPM1 ERF FLNA FLNB GLI3 GNPTAB GNPTG H19 HES7 HRAS IFT122 IFT43 ITCH KAT6B KCNQ1OT1
KIF11 KIF7 KRAS LFNG MAN2B1 MECP2 MESP2 METTL23 MOGS MYCN NDE1 NOTCH2 NSD1 PEX1 PEX14 PHGDH PIGA PSAT1 PTCH1 RNU4ATAC SLC34A3 TBX6 TFAP2B TMEM70 TSC1
TSC2 TWIST1 UBE3A VDR WASHC5 WDR19 WDR35
